Organism: Homo sapiens
Source: Enrichr library PFOCR Pathways 2023
Set type: genes read from a pathway figure of a published paper
Resource: https://pfocr.wikipathways.org/

Genes (15):
- ARAF (A-Raf proto-oncogene, serine/threonine kinase)
- BRAF (B-Raf proto-oncogene, serine/threonine kinase)
- CYSLTR2 (cysteinyl leukotriene receptor 2)
- EGFR (epidermal growth factor receptor)
- GNA11 (G protein subunit alpha 11)
- GNAQ (G protein subunit alpha q)
- GRB2 (growth factor receptor bound protein 2)
- HRAS (HRas proto-oncogene, GTPase)
- KIT (KIT proto-oncogene, receptor tyrosine kinase)
- KRAS (KRas proto-oncogene, GTPase)
- MAK (male germ cell associated kinase)
- MTOR (mechanistic target of rapamycin kinase)
- NF1 (neurofibromin 1)
- PLCB4 (phospholipase C beta 4)
- PTEN (phosphatase and tensin homolog)

Set: PMC7497193 F1
Study: PMC7497193
